right lung
Mus musculus, Alliance of Genome Resources curated wild-type expression

Identifier: EMAPA:17661
Parent terms: part of lung
Child terms with annotated genes: right lung mesenchyme (50); right lung epithelium (49); right lung lobar bronchus (10); right lung vascular element (4); right lung lobe (11); right lung bronchiole (1); right lung alveolar system (2)
Aspect: anatomical structure

Genes expressed here (271):
- Prmt1: (TS23, RNA in situ) PMID:21267068
- Dctpp1: (TS23, RNA in situ) PMID:21267068
- Ano1: (TS23, RNA in situ) PMID:21267068
- Myl9 (myosin, light polypeptide 9, regulatory): (TS23, RNA in situ) PMID:21267068
- Fgfrl1: (TS23, RNA in situ) PMID:21267068
- Creld2: (TS23, RNA in situ) PMID:21267068
- Frmd5 (FERM domain containing 5): (TS23, RNA in situ) PMID:21267068
- Unc5c: (TS23, RNA in situ) PMID:21267068
- Notch1: (TS23, RNA in situ) PMID:21267068
- Bcl2a1b: (TS23, RNA in situ) PMID:21267068
- Epb41l1: (TS23, RNA in situ) PMID:21267068
- Nckap5: (TS23, RNA in situ) PMID:21267068
- Foxa2: (TS19, immunohistochemistry) PMID:9731531; (TS17, immunohistochemistry) PMID:9731531
- Fmod: (TS23, RNA in situ) PMID:21267068
- Slc66a2: (TS23, RNA in situ) PMID:21267068
- Ppp1r3f: (TS23, RNA in situ) PMID:21267068
- Mphosph6: (TS23, RNA in situ) PMID:21267068
- Acot1: (TS23, RNA in situ) PMID:21267068
- Spint2 (serine protease inhibitor, Kunitz type 2): (TS23, RNA in situ) PMID:21267068
- Aldh1a2: (TS20, RNA in situ) PMID:10862743; (TS22, RNA in situ) PMID:10862743
- Bex2 (brain expressed X-linked 2): (TS23, RNA in situ) PMID:21267068
- Ppm1l: (TS23, RNA in situ) PMID:21267068
- Ctnna2: (TS23, RNA in situ) PMID:21267068
- Mthfd1: (TS23, RNA in situ) PMID:21267068
- Mgst1: (TS23, RNA in situ) PMID:21267068
- Prdx6: (TS23, RNA in situ) PMID:21267068
- Slc12a2: (TS23, RNA in situ) PMID:21267068
- Dsg2: (TS23, RNA in situ) PMID:21267068
- Prkaa2: (TS23, RNA in situ) PMID:21267068
- Itgb1bp1: (TS23, RNA in situ) PMID:21267068
- Dusp5: (TS23, RNA in situ) PMID:21267068
- Mbp: (TS23, RNA in situ) PMID:21267068
- Erbb3: (TS23, RNA in situ) PMID:21267068
- Aktip: (TS23, RNA in situ) PMID:21267068
- Lmod3: (TS23, RNA in situ) PMID:21267068
- Rtl6 (retrotransposon Gag like 6): (TS23, RNA in situ) PMID:21267068
- Ak9: (TS23, RNA in situ) PMID:21267068
- Ube2e1: (TS23, RNA in situ) PMID:21267068
- Ldhb: (TS23, RNA in situ) PMID:21267068
- Sgk1 (serum/glucocorticoid regulated kinase 1): (TS23, RNA in situ) PMID:21267068
- Dpy30: (TS23, RNA in situ) PMID:21267068
- Rbm18: (TS23, RNA in situ) PMID:21267068
- Tmem132a: (TS23, RNA in situ) PMID:21267068
- Taok1: (TS23, RNA in situ) PMID:21267068
- Rhox5: (TS23, RNA in situ) PMID:21267068
- Calb1: (TS23, RNA in situ) PMID:21267068
- Cobl: (TS23, RNA in situ) PMID:21267068
- Slc10a3: (TS23, RNA in situ) PMID:21267068
- Epcam: (TS23, RNA in situ) PMID:21267068
- Zfp664: (TS23, RNA in situ) PMID:21267068
- Arhgap44: (TS23, RNA in situ) PMID:21267068
- Dhx9: (TS23, RNA in situ) PMID:21267068
- Ncapg: (TS23, RNA in situ) PMID:21267068
- Bri3bp: (TS23, RNA in situ) PMID:21267068
- Gyg1: (TS23, RNA in situ) PMID:21267068
- Zmiz2: (TS23, RNA in situ) PMID:21267068
- Baiap2l1: (TS23, RNA in situ) PMID:21267068
- Cyp2b19: (TS23, RNA in situ) PMID:21267068
- Wdr31: (TS23, RNA in situ) PMID:21267068
- Tes: (TS23, RNA in situ) PMID:21267068
- Tecr: (TS23, RNA in situ) PMID:21267068
- Gpatch3: (TS23, RNA in situ) PMID:21267068
- Pdgfa: (TS23, RNA in situ) PMID:21267068
- Nnat: (TS23, RNA in situ) PMID:21267068
- Phyh: (TS23, RNA in situ) PMID:21267068
- Tmem184a: (TS23, RNA in situ) PMID:21267068
- Rab38 (RAB38, member RAS oncogene family): (TS23, RNA in situ) PMID:21267068
- Tns4: (TS23, RNA in situ) PMID:21267068
- Lonp1: (TS23, RNA in situ) PMID:21267068
- Rps6ka6: (TS23, RNA in situ) PMID:21267068
- Nutf2: (TS23, RNA in situ) PMID:21267068
- Nmral1: (TS23, RNA in situ) PMID:21267068
- Abr: (TS23, RNA in situ) PMID:21267068
- Acadl: (TS23, RNA in situ) PMID:21267068
- Muc1: (TS23, RNA in situ) PMID:21267068
- Acvr2b: (TS23, RNA in situ) PMID:21267068
- Grb7: (TS23, RNA in situ) PMID:21267068
- Usp21: (TS23, RNA in situ) PMID:21267068
- Npc2: (TS23, RNA in situ) PMID:21267068
- Ska3: (TS23, RNA in situ) PMID:21267068
- Gde1: (TS23, RNA in situ) PMID:21267068
- Grhl2: (TS23, RNA in situ) PMID:21267068
- Tpd52: (TS23, RNA in situ) PMID:21267068
- Prss8 (serine protease 8 (prostasin)): (TS23, RNA in situ) PMID:21267068
- Uqcrc1: (TS23, RNA in situ) PMID:21267068
- Ndnf: (TS23, RNA in situ) PMID:21267068
- Tex2: (TS23, RNA in situ) PMID:21267068
- Kifc3: (TS23, RNA in situ) PMID:21267068
- Phlda1 (pleckstrin homology like domain, family A, member 1): (TS23, RNA in situ) PMID:21267068
- Hs6st1: (TS23, RNA in situ) PMID:21267068
- Pth1r: (TS23, RNA in situ) PMID:21267068
- Esrp2: (TS23, RNA in situ) PMID:21267068
- Npr3: (TS23, RNA in situ) PMID:21267068
- Gnl3: (TS23, RNA in situ) PMID:21267068
- Sh3rf3: (TS23, RNA in situ) PMID:21267068
- Art1: (TS23, RNA in situ) PMID:21267068
- Hmga1b (high mobility group AT-hook 1B): (TS23, RNA in situ) PMID:21267068
- Trank1: (TS23, RNA in situ) PMID:21267068
- Selenbp1 (selenium binding protein 1): (TS23, RNA in situ) PMID:21267068
- Garem1 (GRB2 associated regulator of MAPK1 subtype 1): (TS23, RNA in situ) PMID:21267068
- Entpd3: (TS23, RNA in situ) PMID:21267068
- Cdh16: (TS23, RNA in situ) PMID:21267068
- Scrg1: (TS23, RNA in situ) PMID:21267068
- F3: (TS23, RNA in situ) PMID:21267068
- Eppk1: (TS23, RNA in situ) PMID:21267068
- Herc3: (TS23, RNA in situ) PMID:21267068
- Rcc2: (TS23, RNA in situ) PMID:21267068
- Stxbp2: (TS23, RNA in situ) PMID:21267068
- Mrps31: (TS23, RNA in situ) PMID:21267068
- Cxadr: (TS23, RNA in situ) PMID:21267068
- Nat8f2: (TS23, RNA in situ) PMID:21267068
- Bmi1: (TS23, RNA in situ) PMID:21267068
- Ager: (TS23, RNA in situ) PMID:21267068
- Lsr: (TS23, RNA in situ) PMID:21267068
- Selenbp2: (TS23, RNA in situ) PMID:21267068
- Hspb3: (TS23, RNA in situ) PMID:21267068
- Anxa1: (TS23, RNA in situ) PMID:21267068
- Amd2: (TS23, RNA in situ) PMID:21267068
- Ctla2a: (TS23, RNA in situ) PMID:21267068
- Acat3: (TS23, RNA in situ) PMID:21267068
- Bmp4: (TS23, RNA in situ) PMID:21267068
- Cldn10: (TS23, RNA in situ) PMID:21267068
- Trim2: (TS23, RNA in situ) PMID:21267068
- Pawr: (TS23, RNA in situ) PMID:21267068
- Gfra1: (TS23, RNA in situ) PMID:21267068
- Slc25a31: (TS23, RNA in situ) PMID:21267068
- Prxl2a: (TS23, RNA in situ) PMID:21267068
- Rbbp6: (TS23, RNA in situ) PMID:21267068
- Timcc: (TS23, RNA in situ) PMID:21267068
- Cdcp1: (TS23, RNA in situ) PMID:21267068
- Ccl7: (TS23, RNA in situ) PMID:21267068
- Eva1a: (TS23, RNA in situ) PMID:21267068
- Slc35b4 (solute carrier family 35, member B4): (TS23, RNA in situ) PMID:21267068
- Cd48: (TS23, RNA in situ) PMID:21267068
- Hdac6: (TS23, RNA in situ) PMID:21267068
- Gripap1 (GRIP1 associated protein 1): (TS23, RNA in situ) PMID:21267068
- Cyp26a1 (cytochrome P450, family 26, subfamily a, polypeptide 1): (TS24, RNA in situ) PMID:10862743
- Cartpt: (TS23, RNA in situ) PMID:21267068
- Il13ra1: (TS23, RNA in situ) PMID:21267068
- Itga4: (TS23, RNA in situ) PMID:21267068
- Snx22: (TS23, RNA in situ) PMID:21267068
- Ppat (phosphoribosyl pyrophosphate amidotransferase): (TS23, RNA in situ) PMID:21267068
- Eogt (EGF domain specific O-linked N-acetylglucosamine transferase): (TS23, RNA in situ) PMID:21267068
- Colec12: (TS23, RNA in situ) PMID:21267068
- Vwce: (TS23, RNA in situ) PMID:21267068
- Myh14: (TS23, RNA in situ) PMID:21267068
- Mtcl1: (TS23, RNA in situ) PMID:21267068
- Asf1a (anti-silencing function 1A histone chaperone): (TS23, RNA in situ) PMID:21267068
- Homer2: (TS23, RNA in situ) PMID:21267068
- Dpp4: (TS23, RNA in situ) PMID:21267068
- Crct1: (TS23, RNA in situ) PMID:21267068
- Nup43: (TS23, RNA in situ) PMID:21267068
- Cspp1: (TS23, RNA in situ) PMID:21267068
- Wdtc1: (TS23, RNA in situ) PMID:21267068
- Gsta4: (TS23, RNA in situ) PMID:21267068
- Spa17: (TS23, RNA in situ) PMID:21267068
- Armc10: (TS23, RNA in situ) PMID:21267068
- Avpi1: (TS23, RNA in situ) PMID:21267068
- Ppp2r2b: (TS23, RNA in situ) PMID:21267068
- Ripk4: (TS23, RNA in situ) PMID:21267068
- Stk10: (TS23, RNA in situ) PMID:21267068
- Cdc42ep4: (TS23, RNA in situ) PMID:21267068
- Thbs1: (TS23, RNA in situ) PMID:21267068
- Magec2: (TS23, RNA in situ) PMID:21267068
- Scnn1g (sodium channel, nonvoltage-gated 1 gamma): (TS23, RNA in situ) PMID:21267068
- Ltbp3: (TS23, RNA in situ) PMID:21267068
- Reep6: (TS23, RNA in situ) PMID:21267068
- Krt19: (TS23, RNA in situ) PMID:21267068
- Sucla2: (TS23, RNA in situ) PMID:21267068
- Irak2: (TS23, RNA in situ) PMID:21267068
- Zfp599: (TS23, RNA in situ) PMID:21267068
- Slitrk6: (TS23, RNA in situ) PMID:21267068
- Gfy: (TS23, RNA in situ) PMID:21267068
- Magi3: (TS23, RNA in situ) PMID:21267068
- Tpo: (TS23, RNA in situ) PMID:21267068
- Slc25a13: (TS23, RNA in situ) PMID:21267068
- Tgfbi: (TS23, RNA in situ) PMID:21267068
- Fhdc1: (TS23, RNA in situ) PMID:21267068
- Pno1: (TS23, RNA in situ) PMID:21267068
- Rassf9: (TS23, RNA in situ) PMID:21267068
- Sgsm3 (small G protein signaling modulator 3): (TS23, RNA in situ) PMID:21267068
- Fam199x: (TS23, RNA in situ) PMID:21267068
- Mphosph10 (M-phase phosphoprotein 10 (U3 small nucleolar ribonucleoprotein)): (TS23, RNA in situ) PMID:21267068
- Gata6: (TS23, RNA in situ) PMID:21267068
- Cdca7l: (TS23, RNA in situ) PMID:21267068
- Slc16a1 (solute carrier family 16 (monocarboxylic acid transporters), member 1): (TS23, RNA in situ) PMID:21267068
- Wwp2 (WW domain containing E3 ubiquitin protein ligase 2): (TS23, RNA in situ) PMID:21267068
- Emp2: (TS23, RNA in situ) PMID:21267068
- Chrnb1: (TS23, RNA in situ) PMID:21267068
- Psd: (TS23, RNA in situ) PMID:21267068
- Rarg: (TS23, RNA in situ) PMID:21267068
- Rida: (TS23, RNA in situ) PMID:21267068
- Clic5: (TS23, RNA in situ) PMID:21267068
- 6720475J19Rik: (TS23, RNA in situ) PMID:21267068
- Amd1: (TS23, RNA in situ) PMID:21267068
- Ism1: (TS23, RNA in situ) PMID:21267068
- Uqcrh: (TS23, RNA in situ) PMID:21267068
- Ier3ip1: (TS23, RNA in situ) PMID:21267068
- Sorl1: (TS23, RNA in situ) PMID:21267068
- Fras1: (TS23, RNA in situ) PMID:21267068
- Firre: (TS23, RNA in situ) PMID:21267068
- Akr1c6: (TS23, RNA in situ) PMID:21267068
- Hmcn2: (TS23, RNA in situ) PMID:21267068
- Macf1: (TS23, RNA in situ) PMID:21267068
- Cped1: (TS23, RNA in situ) PMID:21267068
- Samhd1: (TS23, RNA in situ) PMID:21267068
- Zfp219: (TS23, RNA in situ) PMID:21267068
- Serpinb6b: (TS23, RNA in situ) PMID:21267068
- Dach1: (TS23, RNA in situ) PMID:21267068
- Rps27l: (TS23, RNA in situ) PMID:21267068
- Nuak2: (TS23, RNA in situ) PMID:21267068
- Txk: (TS23, RNA in situ) PMID:21267068
- Psrc1: (TS23, RNA in situ) PMID:21267068
- Tspan13: (TS23, RNA in situ) PMID:21267068
- Icam1: (TS23, RNA in situ) PMID:21267068
- Nedd9 (neural precursor cell expressed, developmentally down-regulated gene 9): (TS23, RNA in situ) PMID:21267068
- Bcl2a1d: (TS23, RNA in situ) PMID:21267068
- Rnf138: (TS23, RNA in situ) PMID:21267068
- Wdr36: (TS23, RNA in situ) PMID:21267068
- Actl6a: (TS23, RNA in situ) PMID:21267068
- Atp6v1b1: (TS23, RNA in situ) PMID:21267068
- Akirin1 (akirin 1): (TS23, RNA in situ) PMID:21267068
- Immt (inner membrane protein, mitochondrial): (TS23, RNA in situ) PMID:21267068
- Ide (insulin degrading enzyme): (TS23, RNA in situ) PMID:21267068
- Pdgfc: (TS23, RNA in situ) PMID:21267068
- Parm1: (TS23, RNA in situ) PMID:21267068
- H2-T10: (TS23, RNA in situ) PMID:21267068
- Rab27b: (TS23, RNA in situ) PMID:21267068
- Kif13a: (TS23, RNA in situ) PMID:21267068
- Zfp87: (TS23, RNA in situ) PMID:21267068
- H2-T22: (TS23, RNA in situ) PMID:21267068
- Adamtsl2: (TS23, RNA in situ) PMID:21267068
- Rnf43: (TS23, RNA in situ) PMID:21267068
- Lgi3: (TS23, RNA in situ) PMID:21267068
- Pnpla3: (TS23, RNA in situ) PMID:21267068
- Adamts18: (TS23, RNA in situ) PMID:21267068
- Tjp1: (TS23, RNA in situ) PMID:21267068
- Psma3: (TS23, RNA in situ) PMID:21267068
- Tnfrsf21: (TS23, RNA in situ) PMID:21267068
- Ces1d: (TS23, RNA in situ) PMID:21267068
- St8sia4: (TS23, RNA in situ) PMID:21267068
- Prkci: (TS23, RNA in situ) PMID:21267068
- Nnt: (TS23, RNA in situ) PMID:21267068
- Ska2 (spindle and kinetochore associated complex subunit 2): (TS23, RNA in situ) PMID:21267068
- Sms: (TS23, RNA in situ) PMID:21267068
- Arhgap8: (TS23, RNA in situ) PMID:21267068
- Casp4: (TS23, RNA in situ) PMID:21267068
- Slco4c1: (TS23, RNA in situ) PMID:21267068
- Rit2: (TS23, RNA in situ) PMID:21267068
- Epb41l5: (TS23, RNA in situ) PMID:21267068
- Sftpc: (TS23, RNA in situ) PMID:21267068
- Hmga1: (TS23, RNA in situ) PMID:21267068
- Exo1: (TS23, RNA in situ) PMID:21267068
- Plekha1: (TS23, RNA in situ) PMID:21267068
- Mal2: (TS23, RNA in situ) PMID:21267068
- Reg1: (TS23, RNA in situ) PMID:21267068
- Gclc: (TS23, RNA in situ) PMID:21267068
- Tbx3: (TS23, RNA in situ) PMID:21267068
- Adgrg1: (TS23, RNA in situ) PMID:21267068
- Pgcka1: (TS23, RNA in situ) PMID:21267068
- Efna1: (TS23, RNA in situ) PMID:21267068
- Atp8a1: (TS23, RNA in situ) PMID:21267068
- Ndufaf4: (TS23, RNA in situ) PMID:21267068
- Thbd: (TS23, RNA in situ) PMID:21267068
- Cd96: (TS23, RNA in situ) PMID:21267068
- 3110099E03Rik: (TS23, RNA in situ) PMID:21267068
- Bcl2a1a: (TS23, RNA in situ) PMID:21267068
- Cd55b: (TS23, RNA in situ) PMID:21267068
- H2-M3: (TS23, RNA in situ) PMID:21267068
- Tfrc: (TS23, RNA in situ) PMID:21267068
- Large2: (TS23, RNA in situ) PMID:21267068

Further genes annotated to more specific terms (88):
- Elk3 (ETS transcription factor ELK3)
- Sox2 (SRY (sex determining region Y)-box 2)
- Nfib (nuclear factor I/B)
- Pou3f1 (POU domain, class 3, transcription factor 1)
- Clock (clock circadian regulator)
- Scgb1a1 (secretoglobin, family 1A, member 1)
- Adam12 (ADAM metallopeptidase domain 12)
- Tcea2 (transcription elongation factor A (SII), 2)
- Nkx2-1 (NK2 homeobox 1)
- Hhex (hematopoietically expressed homeobox)
- Sftpb (surfactant associated protein B)
- Foxf2 (forkhead box F2)
- Spry4 (sprouty RTK signaling antagonist 4)
- Foxa1 (forkhead box A1)
- Sox18 (SRY (sex determining region Y)-box 18)
- Sftpa1 (surfactant associated protein A1)
- Kat2b (K(lysine) acetyltransferase 2B)
- Mmrn1 (multimerin 1)
- Hoxb8 (homeobox B8)
- Cldn6 (claudin 6)
- Efnb1 (ephrin B1)
- Frat1 (frequently rearranged in advanced T cell lymphomas)
- Ets1 (Ets proto-oncogene 1, transcription factor)
- Myc (Myc proto-oncogene, bHLH transcription factor)
- Foxf1 (forkhead box F1)
- Id2 (inhibitor of DNA binding 2)
- Meis1 (Meis homeobox 1)
- Lhx6 (LIM homeobox protein 6)
- Zfhx3 (zinc finger homeobox 3)
- Cela1 (chymotrypsin-like elastase family, member 1)
- Nr2f1 (nuclear receptor subfamily 2, group F, member 1)
- Epha4 (Eph receptor A4)
- Fgf10 (fibroblast growth factor 10)
- Tgfb1i1 (transforming growth factor beta 1 induced transcript 1)
- Pecam1 (platelet/endothelial cell adhesion molecule 1)
- Baz1b (bromodomain adjacent to zinc finger domain, 1B)
- Ntn1 (netrin 1)
- Nab1 (Ngfi-A binding protein 1)
- Hif1a (hypoxia inducible factor 1, alpha subunit)
- Foxd4 (forkhead box D4)
- Kit (Kit proto-oncogene receptor tyrosine kinase)
- Irx2 (Iroquois homeobox 2)
- Mycn (Mycn proto-oncogene, bHLH transcription factor)
- Heyl (hairy/enhancer-of-split related with YRPW motif-like)
- Snai1 (snail family zinc finger 1)
- Tnfrsf19 (tumor necrosis factor receptor superfamily, member 19)
- Zfp746 (zinc finger protein 746)
- Hnf1b (HNF1 homeobox B)
- Cxcr4 (C-X-C motif chemokine receptor 4)
- Nkx2-9 (NK2 homeobox 9)
- Tfap2c (transcription factor AP-2, gamma)
- Ets2 (Ets proto-oncogene 2, transcription factor)
- Irf6 (interferon regulatory factor 6)
- Acta2 (actin alpha 2, smooth muscle, aorta)
- Tcea1 (transcription elongation factor A (SII) 1)
- Tcf21 (transcription factor 21)
- Sfi1 (Sfi1 homolog, spindle assembly associated (yeast))
- Sox7 (SRY (sex determining region Y)-box 7)
- Etv5 (ets variant 5)
- Nr2f2 (nuclear receptor subfamily 2, group F, member 2)
- Spry2 (sprouty RTK signaling antagonist 2)
- Lmo1 (LIM domain only 1)
- Irx3 (Iroquois related homeobox 3)
- Pitx2 (paired-like homeodomain transcription factor 2)
- Pdlim7 (PDZ and LIM domain 7)
- Ash2l (ASH2 like histone lysine methyltransferase complex subunit)
- Col18a1 (collagen, type XVIII, alpha 1)
- Creb3l1 (cAMP responsive element binding protein 3-like 1)
- Acsm1 (acyl-CoA synthetase medium-chain family member 1)
- Mnx1 (motor neuron and pancreas homeobox 1)
- Nkx1-2 (NK1 homeobox 2)
- Lef1 (lymphoid enhancer binding factor 1)
- Foxm1 (forkhead box M1)
- Sox9 (SRY (sex determining region Y)-box 9)
- Dag1 (dystroglycan 1)
- Brd7 (bromodomain containing 7)
- Smarca5 (SNF2 related chromatin remodeling ATPase 5)
- Foxh1 (forkhead box H1)
- Elf5 (E74-like factor 5)
- Pou2f1 (POU domain, class 2, transcription factor 1)
- Vwf (Von Willebrand factor)
- Kdr (kinase insert domain protein receptor)
- Hif3a (hypoxia inducible factor 3, alpha subunit)
- Gli2 (GLI-Kruppel family member GLI2)
- Id3 (inhibitor of DNA binding 3)
- E2f1 (E2F transcription factor 1)
- Zfpm2 (zinc finger protein, multitype 2)
- Shh (sonic hedgehog signaling molecule)
